# Facioscapulohumeral muscular dystrophy

Organism: Homo sapiens
Source: miEAA, MNDR precursor

microRNAs (529):
hsa-let-7a-1, hsa-let-7a-2, hsa-let-7a-3, hsa-let-7b, hsa-let-7c, hsa-let-7d, hsa-let-7e, hsa-let-7f-1, hsa-let-7f-2, hsa-let-7g, hsa-let-7i, hsa-mir-1-1, hsa-mir-1-2, hsa-mir-100, hsa-mir-101-1, hsa-mir-101-2, hsa-mir-103a-1, hsa-mir-103a-2, hsa-mir-103b-1, hsa-mir-103b-2, hsa-mir-105-1, hsa-mir-105-2, hsa-mir-106a, hsa-mir-106b, hsa-mir-107,
hsa-mir-10a, hsa-mir-10b, hsa-mir-1179, hsa-mir-1181, hsa-mir-1183, hsa-mir-1202, hsa-mir-1207, hsa-mir-122, hsa-mir-1224, hsa-mir-1227, hsa-mir-1228, hsa-mir-1229, hsa-mir-1231, hsa-mir-1233-1, hsa-mir-1233-2, hsa-mir-1234, hsa-mir-124-1, hsa-mir-124-2, hsa-mir-124-3, hsa-mir-1245a, hsa-mir-1245b, hsa-mir-1246, hsa-mir-1249, hsa-mir-1256, hsa-mir-1258,
hsa-mir-125a, hsa-mir-125b-1, hsa-mir-125b-2, hsa-mir-126, hsa-mir-1260a, hsa-mir-1266, hsa-mir-127, hsa-mir-1271, hsa-mir-1273c, hsa-mir-1275, hsa-mir-128-1, hsa-mir-128-2, hsa-mir-1285-1, hsa-mir-1285-2, hsa-mir-1286, hsa-mir-129-1, hsa-mir-129-2, hsa-mir-1290, hsa-mir-1293, hsa-mir-1296, hsa-mir-1297, hsa-mir-1299, hsa-mir-1301, hsa-mir-1302-1, hsa-mir-1302-2,
hsa-mir-1302-3, hsa-mir-1302-4, hsa-mir-1302-5, hsa-mir-1302-6, hsa-mir-1302-7, hsa-mir-1302-8, hsa-mir-1303, hsa-mir-1305, hsa-mir-130a, hsa-mir-130b, hsa-mir-132, hsa-mir-1322, hsa-mir-1323, hsa-mir-133a-1, hsa-mir-133a-2, hsa-mir-133b, hsa-mir-134, hsa-mir-135a-1, hsa-mir-135a-2, hsa-mir-135b, hsa-mir-136, hsa-mir-137, hsa-mir-138-1, hsa-mir-138-2, hsa-mir-139,
hsa-mir-140, hsa-mir-141, hsa-mir-142, hsa-mir-143, hsa-mir-144, hsa-mir-145, hsa-mir-1469, hsa-mir-146a, hsa-mir-146b, hsa-mir-1471, hsa-mir-147a, hsa-mir-147b, hsa-mir-148a, hsa-mir-148b, hsa-mir-149, hsa-mir-150, hsa-mir-151a, hsa-mir-151b, hsa-mir-152, hsa-mir-153-1, hsa-mir-153-2, hsa-mir-154, hsa-mir-155, hsa-mir-15a, hsa-mir-15b,
hsa-mir-16-1, hsa-mir-16-2, hsa-mir-17, hsa-mir-181a-1, hsa-mir-181a-2, hsa-mir-181b-1, hsa-mir-181b-2, hsa-mir-181c, hsa-mir-181d, hsa-mir-182, hsa-mir-1827, hsa-mir-183, hsa-mir-184, hsa-mir-185, hsa-mir-186, hsa-mir-187, hsa-mir-188, hsa-mir-18a, hsa-mir-18b, hsa-mir-1909, hsa-mir-190a, hsa-mir-190b, hsa-mir-191, hsa-mir-1915, hsa-mir-192,
hsa-mir-193a, hsa-mir-193b, hsa-mir-194-1, hsa-mir-194-2, hsa-mir-195, hsa-mir-196a-1, hsa-mir-196a-2, hsa-mir-196b, hsa-mir-197, hsa-mir-198, hsa-mir-199a-1, hsa-mir-199a-2, hsa-mir-199b, hsa-mir-19a, hsa-mir-19b-1, hsa-mir-19b-2, hsa-mir-200a, hsa-mir-200b, hsa-mir-200c, hsa-mir-202, hsa-mir-204, hsa-mir-205, hsa-mir-206, hsa-mir-208a, hsa-mir-208b,
hsa-mir-20a, hsa-mir-20b, hsa-mir-21, hsa-mir-210, hsa-mir-211, hsa-mir-2110, hsa-mir-212, hsa-mir-214, hsa-mir-215, hsa-mir-216a, hsa-mir-216b, hsa-mir-217, hsa-mir-218-1, hsa-mir-218-2, hsa-mir-22, hsa-mir-221, hsa-mir-222, hsa-mir-223, hsa-mir-224, hsa-mir-2355, hsa-mir-23a, hsa-mir-23b, hsa-mir-24-1, hsa-mir-24-2, hsa-mir-25,
hsa-mir-26a-1, hsa-mir-26a-2, hsa-mir-26b, hsa-mir-27a, hsa-mir-27b, hsa-mir-28, hsa-mir-2861, hsa-mir-296, hsa-mir-297, hsa-mir-298, hsa-mir-299, hsa-mir-29a, hsa-mir-29b-1, hsa-mir-29b-2, hsa-mir-29c, hsa-mir-300, hsa-mir-301a, hsa-mir-301b, hsa-mir-302a, hsa-mir-302b, hsa-mir-302c, hsa-mir-302d, hsa-mir-302e, hsa-mir-302f, hsa-mir-30a,
hsa-mir-30b, hsa-mir-30c-1, hsa-mir-30c-2, hsa-mir-30d, hsa-mir-30e, hsa-mir-31, hsa-mir-3130-1, hsa-mir-3130-2, hsa-mir-3148, hsa-mir-3151, hsa-mir-3163, hsa-mir-3179-1, hsa-mir-3179-2, hsa-mir-3179-3, hsa-mir-3186, hsa-mir-3196, hsa-mir-32, hsa-mir-320a, hsa-mir-320b-1, hsa-mir-320b-2, hsa-mir-320c-1, hsa-mir-320c-2, hsa-mir-320d-1, hsa-mir-320d-2, hsa-mir-320e,
hsa-mir-323a, hsa-mir-323b, hsa-mir-324, hsa-mir-325, hsa-mir-326, hsa-mir-328, hsa-mir-329-1, hsa-mir-329-2, hsa-mir-330, hsa-mir-331, hsa-mir-335, hsa-mir-337, hsa-mir-338, hsa-mir-339, hsa-mir-33a, hsa-mir-33b, hsa-mir-340, hsa-mir-342, hsa-mir-345, hsa-mir-346, hsa-mir-34a, hsa-mir-34b, hsa-mir-34c, hsa-mir-361, hsa-mir-362,
hsa-mir-363, hsa-mir-365a, hsa-mir-365b, hsa-mir-367, hsa-mir-369, hsa-mir-370, hsa-mir-371a, hsa-mir-372, hsa-mir-373, hsa-mir-374a, hsa-mir-374b, hsa-mir-375, hsa-mir-376a-1, hsa-mir-376a-2, hsa-mir-376b, hsa-mir-376c, hsa-mir-377, hsa-mir-378a, hsa-mir-378b, hsa-mir-378c, hsa-mir-378d-1, hsa-mir-378d-2, hsa-mir-378e, hsa-mir-378f, hsa-mir-378g,
hsa-mir-378h, hsa-mir-378i, hsa-mir-379, hsa-mir-381, hsa-mir-382, hsa-mir-383, hsa-mir-384, hsa-mir-3940, hsa-mir-409, hsa-mir-410, hsa-mir-411, hsa-mir-421, hsa-mir-422a, hsa-mir-423, hsa-mir-424, hsa-mir-425, hsa-mir-4257, hsa-mir-429, hsa-mir-4306, hsa-mir-431, hsa-mir-432, hsa-mir-433, hsa-mir-448, hsa-mir-449a, hsa-mir-449b,
hsa-mir-449c, hsa-mir-450a-1, hsa-mir-450a-2, hsa-mir-450b, hsa-mir-451a, hsa-mir-451b, hsa-mir-452, hsa-mir-454, hsa-mir-455, hsa-mir-483, hsa-mir-484, hsa-mir-485, hsa-mir-487a, hsa-mir-487b, hsa-mir-488, hsa-mir-489, hsa-mir-490, hsa-mir-491, hsa-mir-492, hsa-mir-493, hsa-mir-494, hsa-mir-495, hsa-mir-497, hsa-mir-498, hsa-mir-499a,
hsa-mir-499b, hsa-mir-500a, hsa-mir-500b, hsa-mir-501, hsa-mir-502, hsa-mir-503, hsa-mir-504, hsa-mir-505, hsa-mir-506, hsa-mir-507, hsa-mir-508, hsa-mir-509-1, hsa-mir-509-2, hsa-mir-509-3, hsa-mir-510, hsa-mir-512-1, hsa-mir-512-2, hsa-mir-513a-1, hsa-mir-513a-2, hsa-mir-513b, hsa-mir-513c, hsa-mir-514a-1, hsa-mir-514a-2, hsa-mir-514a-3, hsa-mir-515-1,
hsa-mir-515-2, hsa-mir-516a-1, hsa-mir-516a-2, hsa-mir-516b-1, hsa-mir-516b-2, hsa-mir-517a, hsa-mir-517c, hsa-mir-518a-1, hsa-mir-518a-2, hsa-mir-518b, hsa-mir-518c, hsa-mir-518e, hsa-mir-518f, hsa-mir-519a-1, hsa-mir-519a-2, hsa-mir-519b, hsa-mir-519c, hsa-mir-519d, hsa-mir-519e, hsa-mir-520a, hsa-mir-520b, hsa-mir-520c, hsa-mir-520d, hsa-mir-520e, hsa-mir-520f,
hsa-mir-520g, hsa-mir-520h, hsa-mir-521-1, hsa-mir-521-2, hsa-mir-522, hsa-mir-523, hsa-mir-524, hsa-mir-525, hsa-mir-526a-1, hsa-mir-526a-2, hsa-mir-526b, hsa-mir-527, hsa-mir-532, hsa-mir-539, hsa-mir-542, hsa-mir-544a, hsa-mir-544b, hsa-mir-548a-1, hsa-mir-548a-2, hsa-mir-548a-3, hsa-mir-548b, hsa-mir-548c, hsa-mir-548d-1, hsa-mir-548d-2, hsa-mir-550a-1,
hsa-mir-550a-2, hsa-mir-550a-3, hsa-mir-550b-1, hsa-mir-550b-2, hsa-mir-551a, hsa-mir-552, hsa-mir-557, hsa-mir-561, hsa-mir-564, hsa-mir-567, hsa-mir-569, hsa-mir-570, hsa-mir-571, hsa-mir-572, hsa-mir-574, hsa-mir-575, hsa-mir-577, hsa-mir-583, hsa-mir-584, hsa-mir-590, hsa-mir-591, hsa-mir-592, hsa-mir-593, hsa-mir-595, hsa-mir-596,
hsa-mir-598, hsa-mir-599, hsa-mir-601, hsa-mir-602, hsa-mir-603, hsa-mir-605, hsa-mir-608, hsa-mir-610, hsa-mir-612, hsa-mir-614, hsa-mir-615, hsa-mir-616, hsa-mir-617, hsa-mir-621, hsa-mir-622, hsa-mir-624, hsa-mir-625, hsa-mir-628, hsa-mir-629, hsa-mir-630, hsa-mir-632, hsa-mir-633, hsa-mir-636, hsa-mir-637, hsa-mir-638,
hsa-mir-640, hsa-mir-642a, hsa-mir-642b, hsa-mir-646, hsa-mir-647, hsa-mir-648, hsa-mir-650, hsa-mir-652, hsa-mir-655, hsa-mir-657, hsa-mir-658, hsa-mir-659, hsa-mir-660, hsa-mir-661, hsa-mir-663a, hsa-mir-663b, hsa-mir-668, hsa-mir-671, hsa-mir-675, hsa-mir-7-1, hsa-mir-7-2, hsa-mir-7-3, hsa-mir-708, hsa-mir-711, hsa-mir-718,
hsa-mir-744, hsa-mir-758, hsa-mir-760, hsa-mir-765, hsa-mir-766, hsa-mir-767, hsa-mir-873, hsa-mir-874, hsa-mir-885, hsa-mir-9-1, hsa-mir-9-2, hsa-mir-9-3, hsa-mir-922, hsa-mir-92a-1, hsa-mir-92a-2, hsa-mir-92b, hsa-mir-93, hsa-mir-933, hsa-mir-938, hsa-mir-941-1, hsa-mir-941-3, hsa-mir-941-4, hsa-mir-942, hsa-mir-944, hsa-mir-95,
hsa-mir-96, hsa-mir-98, hsa-mir-99a, hsa-mir-99b
